Organism: Mus musculus
Source: miEAA, NPInter mature

microRNAs (4):
mmu-miR-6339, mmu-miR-192-5p, mmu-miR-215-5p, mmu-miR-433-3p

microRNA set: NONMMUG014888
